Organism: Candida albicans SC5314
Source: Gene Ontology annotations
Aspect: biological process
Evidence codes: IBA biological aspect of ancestor; IEA electronic annotation

Genes annotated directly (5):
- MET15 (bifunctional cysteine synthase/O-acetylhomoserine aminocarboxypropyltransferase): acts upstream of or within, IEA
- CAALFM_C200390CA (cystathionine beta-lyase): involved in, IBA
- STR2 (cystathionine gamma-synthase): involved in, IBA
- CYS3 (cystathionine gamma-lyase): involved in, IBA
- CAALFM_CR09010CA (putative cystathionine beta-lyase): acts upstream of or within, IEA | involved in, IBA

GO term: transsulfuration
The interconversion of homocysteine and cysteine via cystathionine. In contrast with enteric bacteria and mammals, Saccharomyces cerevisiae has two transsulfuration pathways employing two separate sets of enzymes.
Identifier: GO:0019346
Synonyms: transsulphuration
Parent terms: is a homocysteine metabolic process; is a proteinogenic amino acid metabolic process
